Organism: Schizosaccharomyces pombe
Source: PomBase single-locus phenotype annotations

Genes whose perturbation gives this phenotype (1):
- iec1 (Ino80 complex subunit Iec1): iec1delta (deletion, Chromatin immunoprecipitation experiment) PMID:19933844

Phenotype: decreased protein localization to chromatin during cellular response to phosphate starvation
A cell phenotype observed in the vegetative growth phase of the life cycle in which the localization of a protein to chromatin is decreased during a cellular response to phosphate starvation.
Identifier: FYPO:0006206
Synonyms: decreased protein localisation to chromatin during cellular response to phosphate starvation; decreased protein localization to chromatin during cellular response to phosphate ion starvation; decreased protein localization to chromatin during cellular response to phosphate starvation during vegetative growth; reduced protein localization to chromatin during cellular response to phosphate starvation
Parent terms: is a decreased protein localization to chromatin during vegetative growth
